Phenotype: normal meiotic sister chromatid segregation
Species: Schizosaccharomyces pombe
Database: PomBase single-locus phenotype annotations
Description: A cellular process phenotype in which the organization and subsequent separation of sister chromatids during the second meiotic nuclear division is normal (i.e. indistinguishable from wild type) during meiosis.
Identifier: FYPO:0003178
Synonyms: normal chromosome disjunction at meiosis II; normal sister chromatid segregation during meiosis
Parent terms: is a normal meiotic cell cycle process

Genes whose perturbation gives this phenotype (3):
- klp6 (kinesin-8 family plus-end directed microtubule motor Klp6): klp6delta (deletion, microscopy) PMID:18262494
- mde2 (protein Mde2): mde2delta (deletion, microscopy) PMID:16169489
- rec11 (meiotic cohesin complex STAG protein Rec11): rec11-10D (amino_acid_mutation, Not assayed or wild type, Other) PMID:25993311; rec11-10A (amino_acid_mutation, Not assayed or wild type, Other) PMID:25993311
